Organism: Homo sapiens
Source: Alliance of Genome Resources disease annotations
Evidence codes: IAGP association of genotype and phenotype

Associated genes (1):
- TIA1 (TIA1 cytotoxic granule associated RNA binding protein): implicated, IAGP

Disease: amyotrophic lateral sclerosis type 26
An amyotrophic lateral sclerosis that is characterized by adult onset of upper and low motor neuron disease causing bulbar dysfunction and limb weakness and that has material basis in heterozygous mutation in the TIA1 gene on chromosome 2p13.
Identifier: DOID:0081380
Synonyms: ALS26; amyotrophic lateral sclerosis 26; amyotrophic lateral sclerosis-26 with or without frontotemporal dementia
Parent terms: is a autosomal dominant disease; is a amyotrophic lateral sclerosis
